Organism: Homo sapiens
Source: GTRD 20.06 (part 2 of 4)
Method: at least one ChIP-seq meta-cluster of the factor in the promoter, -1000 to +100 bp from the transcription start site

Bound genes, continued:
ENSG00000133961, ENSG00000139323, ENSG00000141858, ENSG00000141979, ENSG00000142539, ENSG00000144455, ENSG00000144785, ENSG00000148362, ENSG00000150526, ENSG00000151327, ENSG00000156273, ENSG00000158169, ENSG00000158747, ENSG00000159216, ENSG00000163156, ENSG00000163602, ENSG00000164053, ENSG00000166848, ENSG00000167774, ENSG00000167807, ENSG00000168746, ENSG00000169093, ENSG00000171570, ENSG00000174840, ENSG00000175779,
ENSG00000176222, ENSG00000176700, ENSG00000176882, ENSG00000176912, ENSG00000177337, ENSG00000177822, ENSG00000178636, ENSG00000178882, ENSG00000180385, ENSG00000181135, ENSG00000181222, ENSG00000181741, ENSG00000182057, ENSG00000182109, ENSG00000183308, ENSG00000184414, ENSG00000185168, ENSG00000186184, ENSG00000186301, ENSG00000186854, ENSG00000188002, ENSG00000188185, ENSG00000196096, ENSG00000196295, ENSG00000196826,
ENSG00000196951, ENSG00000197182, ENSG00000197536, ENSG00000197912, ENSG00000197943, ENSG00000198106, ENSG00000198948, ENSG00000200084, ENSG00000200488, ENSG00000202360, ENSG00000203321, ENSG00000203497, ENSG00000203546, ENSG00000203709, ENSG00000203761, ENSG00000203804, ENSG00000204055, ENSG00000204528, ENSG00000204685, ENSG00000205534, ENSG00000206417, ENSG00000212127, ENSG00000213172, ENSG00000213888, ENSG00000213904,
ENSG00000214121, ENSG00000214347, ENSG00000214369, ENSG00000214439, ENSG00000214533, ENSG00000214796, ENSG00000214900, ENSG00000215067, ENSG00000215154, ENSG00000215369, ENSG00000215440, ENSG00000215447, ENSG00000215464, ENSG00000215483, ENSG00000215790, ENSG00000215878, ENSG00000217495, ENSG00000217801, ENSG00000217825, ENSG00000220204, ENSG00000220412, ENSG00000220725, ENSG00000220871, ENSG00000221990, ENSG00000223282,
ENSG00000223473, ENSG00000223478, ENSG00000223508, ENSG00000223725, ENSG00000223745, ENSG00000223799, ENSG00000224032, ENSG00000224086, ENSG00000224093, ENSG00000224157, ENSG00000224220, ENSG00000224311, ENSG00000224358, ENSG00000224407, ENSG00000224467, ENSG00000224505, ENSG00000224555, ENSG00000224579, ENSG00000224647, ENSG00000224897, ENSG00000224988, ENSG00000225138, ENSG00000225173, ENSG00000225216, ENSG00000225259,
ENSG00000225264, ENSG00000225398, ENSG00000225422, ENSG00000225511, ENSG00000225513, ENSG00000225642, ENSG00000225760, ENSG00000225779, ENSG00000225864, ENSG00000225880, ENSG00000225885, ENSG00000225979, ENSG00000226200, ENSG00000226233, ENSG00000226419, ENSG00000226441, ENSG00000226510, ENSG00000226580, ENSG00000226747, ENSG00000226803, ENSG00000226853, ENSG00000226863, ENSG00000226864, ENSG00000226912, ENSG00000226942,
ENSG00000226944, ENSG00000227014, ENSG00000227036, ENSG00000227398, ENSG00000227492, ENSG00000227508, ENSG00000227671, ENSG00000227710, ENSG00000227773, ENSG00000227775, ENSG00000227813, ENSG00000227925, ENSG00000227946, ENSG00000227959, ENSG00000228043, ENSG00000228144, ENSG00000228175, ENSG00000228201, ENSG00000228242, ENSG00000228262, ENSG00000228265, ENSG00000228274, ENSG00000228288, ENSG00000228293, ENSG00000228323,
ENSG00000228350, ENSG00000228393, ENSG00000228404, ENSG00000228624, ENSG00000228639, ENSG00000228737, ENSG00000228791, ENSG00000228801, ENSG00000228816, ENSG00000228839, ENSG00000228917, ENSG00000228956, ENSG00000229097, ENSG00000229172, ENSG00000229201, ENSG00000229228, ENSG00000229291, ENSG00000229388, ENSG00000229539, ENSG00000229582, ENSG00000229666, ENSG00000229715, ENSG00000229766, ENSG00000229816, ENSG00000229862,
ENSG00000229931, ENSG00000229947, ENSG00000229988, ENSG00000230084, ENSG00000230091, ENSG00000230138, ENSG00000230155, ENSG00000230185, ENSG00000230284, ENSG00000230310, ENSG00000230322, ENSG00000230428, ENSG00000230438, ENSG00000230521, ENSG00000230530, ENSG00000230555, ENSG00000230607, ENSG00000230641, ENSG00000230695, ENSG00000230832, ENSG00000230955, ENSG00000231102, ENSG00000231169, ENSG00000231170, ENSG00000231294,
ENSG00000231304, ENSG00000231441, ENSG00000231471, ENSG00000231544, ENSG00000231643, ENSG00000231703, ENSG00000231711, ENSG00000231770, ENSG00000232022, ENSG00000232065, ENSG00000232098, ENSG00000232104, ENSG00000232162, ENSG00000232298, ENSG00000232375, ENSG00000232412, ENSG00000232504, ENSG00000232874, ENSG00000232963, ENSG00000233108, ENSG00000233203, ENSG00000233246, ENSG00000233396, ENSG00000233491, ENSG00000233529,
ENSG00000233547, ENSG00000233626, ENSG00000233672, ENSG00000233730, ENSG00000233797, ENSG00000233825, ENSG00000233860, ENSG00000233975, ENSG00000234036, ENSG00000234142, ENSG00000234174, ENSG00000234177, ENSG00000234233, ENSG00000234282, ENSG00000234336, ENSG00000234494, ENSG00000234663, ENSG00000235013, ENSG00000235035, ENSG00000235058, ENSG00000235088, ENSG00000235151, ENSG00000235181, ENSG00000235182, ENSG00000235189,
ENSG00000235214, ENSG00000235237, ENSG00000235354, ENSG00000235361, ENSG00000235491, ENSG00000235501, ENSG00000235647, ENSG00000235813, ENSG00000235945, ENSG00000236008, ENSG00000236021, ENSG00000236153, ENSG00000236172, ENSG00000236200, ENSG00000236208, ENSG00000236269, ENSG00000236318, ENSG00000236352, ENSG00000236527, ENSG00000236591, ENSG00000236617, ENSG00000236643, ENSG00000236751, ENSG00000236848, ENSG00000236869,
ENSG00000236894, ENSG00000236930, ENSG00000237004, ENSG00000237021, ENSG00000237092, ENSG00000237298, ENSG00000237436, ENSG00000237552, ENSG00000237590, ENSG00000237601, ENSG00000237753, ENSG00000237775, ENSG00000237797, ENSG00000237854, ENSG00000237879, ENSG00000237945, ENSG00000238018, ENSG00000238123, ENSG00000238132, ENSG00000238164, ENSG00000238220, ENSG00000238268, ENSG00000238279, ENSG00000238290, ENSG00000239523,
ENSG00000239528, ENSG00000239899, ENSG00000239969, ENSG00000240180, ENSG00000240579, ENSG00000240666, ENSG00000240790, ENSG00000240875, ENSG00000241383, ENSG00000241641, ENSG00000242162, ENSG00000242244, ENSG00000242308, ENSG00000242337, ENSG00000242444, ENSG00000242735, ENSG00000242737, ENSG00000242797, ENSG00000243193, ENSG00000243501, ENSG00000243802, ENSG00000244036, ENSG00000244300, ENSG00000244513, ENSG00000244560,
ENSG00000244573, ENSG00000244627, ENSG00000244879, ENSG00000245261, ENSG00000245281, ENSG00000245322, ENSG00000245330, ENSG00000245526, ENSG00000245552, ENSG00000245694, ENSG00000245750, ENSG00000245904, ENSG00000245910, ENSG00000245958, ENSG00000246250, ENSG00000246263, ENSG00000246323, ENSG00000246334, ENSG00000246560, ENSG00000246575, ENSG00000246627, ENSG00000246889, ENSG00000247317, ENSG00000247324, ENSG00000247735,
ENSG00000248092, ENSG00000248101, ENSG00000248121, ENSG00000248249, ENSG00000248275, ENSG00000248278, ENSG00000248351, ENSG00000248503, ENSG00000248537, ENSG00000248587, ENSG00000248668, ENSG00000248682, ENSG00000248693, ENSG00000248794, ENSG00000248884, ENSG00000248996, ENSG00000249049, ENSG00000249069, ENSG00000249085, ENSG00000249116, ENSG00000249141, ENSG00000249240, ENSG00000249249, ENSG00000249334, ENSG00000249362,
ENSG00000249372, ENSG00000249378, ENSG00000249494, ENSG00000249519, ENSG00000249572, ENSG00000249673, ENSG00000249741, ENSG00000249776, ENSG00000249881, ENSG00000250061, ENSG00000250068, ENSG00000250156, ENSG00000250222, ENSG00000250244, ENSG00000250264, ENSG00000250299, ENSG00000250330, ENSG00000250562, ENSG00000250622, ENSG00000250651, ENSG00000250727, ENSG00000250900, ENSG00000250938, ENSG00000251015, ENSG00000251131,
ENSG00000251187, ENSG00000251298, ENSG00000251301, ENSG00000251317, ENSG00000251396, ENSG00000251445, ENSG00000251535, ENSG00000252139, ENSG00000252211, ENSG00000252719, ENSG00000253133, ENSG00000253227, ENSG00000253258, ENSG00000253269, ENSG00000253320, ENSG00000253335, ENSG00000253364, ENSG00000253395, ENSG00000253535, ENSG00000253549, ENSG00000253582, ENSG00000253603, ENSG00000253669, ENSG00000253695, ENSG00000253720,
ENSG00000253852, ENSG00000253924, ENSG00000253981, ENSG00000253991, ENSG00000254140, ENSG00000254233, ENSG00000254240, ENSG00000254348, ENSG00000254363, ENSG00000254450, ENSG00000254483, ENSG00000254607, ENSG00000254610, ENSG00000254635, ENSG00000254638, ENSG00000254678, ENSG00000254680, ENSG00000254692, ENSG00000254699, ENSG00000254732, ENSG00000254779, ENSG00000254791, ENSG00000254854, ENSG00000254860, ENSG00000254871,
ENSG00000254929, ENSG00000254979, ENSG00000255054, ENSG00000255073, ENSG00000255104, ENSG00000255121, ENSG00000255136, ENSG00000255144, ENSG00000255182, ENSG00000255198, ENSG00000255236, ENSG00000255254, ENSG00000255299, ENSG00000255432, ENSG00000255439, ENSG00000255508, ENSG00000255513, ENSG00000255517, ENSG00000255518, ENSG00000255568, ENSG00000255663, ENSG00000255760, ENSG00000255835, ENSG00000255921, ENSG00000255966,
ENSG00000255968, ENSG00000255992, ENSG00000256007, ENSG00000256028, ENSG00000256100, ENSG00000256128, ENSG00000256164, ENSG00000256176, ENSG00000256206, ENSG00000256385, ENSG00000256500, ENSG00000256514, ENSG00000256566, ENSG00000256591, ENSG00000256594, ENSG00000256632, ENSG00000256725, ENSG00000256742, ENSG00000256825, ENSG00000256837, ENSG00000256861, ENSG00000256950, ENSG00000256966, ENSG00000256969, ENSG00000256982,
ENSG00000257065, ENSG00000257135, ENSG00000257155, ENSG00000257221, ENSG00000257252, ENSG00000257275, ENSG00000257303, ENSG00000257336, ENSG00000257341, ENSG00000257355, ENSG00000257433, ENSG00000257489, ENSG00000257718, ENSG00000257800, ENSG00000257839, ENSG00000257920, ENSG00000257921, ENSG00000257953, ENSG00000257989, ENSG00000258017, ENSG00000258048, ENSG00000258051, ENSG00000258072, ENSG00000258082, ENSG00000258101,
ENSG00000258186, ENSG00000258256, ENSG00000258285, ENSG00000258325, ENSG00000258384, ENSG00000258446, ENSG00000258457, ENSG00000258539, ENSG00000258595, ENSG00000258623, ENSG00000258633, ENSG00000258655, ENSG00000258658, ENSG00000258674, ENSG00000258748, ENSG00000258777, ENSG00000258881, ENSG00000258924, ENSG00000258957, ENSG00000258982, ENSG00000258999, ENSG00000259003, ENSG00000259084, ENSG00000259115, ENSG00000259132,
ENSG00000259160, ENSG00000259164, ENSG00000259235, ENSG00000259251, ENSG00000259316, ENSG00000259347, ENSG00000259354, ENSG00000259521, ENSG00000259522, ENSG00000259641, ENSG00000259675, ENSG00000259685, ENSG00000259687, ENSG00000259709, ENSG00000259712, ENSG00000259717, ENSG00000259747, ENSG00000259753, ENSG00000259784, ENSG00000259799, ENSG00000259826, ENSG00000259863, ENSG00000259943, ENSG00000259953, ENSG00000259984,
ENSG00000260005, ENSG00000260007, ENSG00000260018, ENSG00000260031, ENSG00000260093, ENSG00000260156, ENSG00000260170, ENSG00000260219, ENSG00000260233, ENSG00000260281, ENSG00000260352, ENSG00000260430, ENSG00000260443, ENSG00000260450, ENSG00000260475, ENSG00000260479, ENSG00000260493, ENSG00000260498, ENSG00000260526, ENSG00000260565, ENSG00000260572, ENSG00000260608, ENSG00000260729, ENSG00000260735, ENSG00000260742,
ENSG00000260774, ENSG00000260778, ENSG00000260828, ENSG00000260924, ENSG00000260927, ENSG00000261029, ENSG00000261067, ENSG00000261071, ENSG00000261220, ENSG00000261242, ENSG00000261348, ENSG00000261423, ENSG00000261424, ENSG00000261437, ENSG00000261471, ENSG00000261496, ENSG00000261553, ENSG00000261575, ENSG00000261595, ENSG00000261717, ENSG00000261832, ENSG00000261884, ENSG00000262001, ENSG00000262099, ENSG00000262302,
ENSG00000262304, ENSG00000262481, ENSG00000262587, ENSG00000262660, ENSG00000262728, ENSG00000262810, ENSG00000262879, ENSG00000263020, ENSG00000263293, ENSG00000263585, ENSG00000263682, ENSG00000263809, ENSG00000263862, ENSG00000263884, ENSG00000263917, ENSG00000263934, ENSG00000264148, ENSG00000264187, ENSG00000264300, ENSG00000264545, ENSG00000264668, ENSG00000264772, ENSG00000265008, ENSG00000265179, ENSG00000265342,
ENSG00000265451, ENSG00000265799, ENSG00000265916, ENSG00000266202, ENSG00000266844, ENSG00000266865, ENSG00000266904, ENSG00000266929, ENSG00000267001, ENSG00000267002, ENSG00000267059, ENSG00000267082, ENSG00000267140, ENSG00000267146, ENSG00000267173, ENSG00000267174, ENSG00000267179, ENSG00000267191, ENSG00000267194, ENSG00000267228, ENSG00000267278, ENSG00000267314, ENSG00000267322, ENSG00000267325, ENSG00000267334,
ENSG00000267395, ENSG00000267409, ENSG00000267422, ENSG00000267475, ENSG00000267484, ENSG00000267519, ENSG00000267530, ENSG00000267581, ENSG00000267582, ENSG00000267583, ENSG00000267591, ENSG00000267598, ENSG00000267699, ENSG00000267740, ENSG00000267750, ENSG00000267778, ENSG00000267797, ENSG00000267858, ENSG00000267905, ENSG00000267952, ENSG00000268061, ENSG00000268133, ENSG00000268173, ENSG00000268230, ENSG00000268267,
ENSG00000268364, ENSG00000268465, ENSG00000268643, ENSG00000268744, ENSG00000268750, ENSG00000268790, ENSG00000268804, ENSG00000268858, ENSG00000268889, ENSG00000269026, ENSG00000269032, ENSG00000269054, ENSG00000269181, ENSG00000269188, ENSG00000269237, ENSG00000269243, ENSG00000269303, ENSG00000269307, ENSG00000269388, ENSG00000269403, ENSG00000269514, ENSG00000269590, ENSG00000269749, ENSG00000269761, ENSG00000269961,
ENSG00000269968, ENSG00000270136, ENSG00000270149, ENSG00000270177, ENSG00000270269, ENSG00000270299, ENSG00000270332, ENSG00000270344, ENSG00000270435, ENSG00000270604, ENSG00000270607, ENSG00000270673, ENSG00000270708, ENSG00000270753, ENSG00000270761, ENSG00000270775, ENSG00000270876, ENSG00000270902, ENSG00000270917, ENSG00000270982, ENSG00000271002, ENSG00000271040, ENSG00000271119, ENSG00000271335, ENSG00000271343,
ENSG00000271361, ENSG00000271418, ENSG00000271484, ENSG00000271538, ENSG00000271853, ENSG00000271855, ENSG00000271888, ENSG00000271918, ENSG00000271991, ENSG00000272081, ENSG00000272139, ENSG00000272162, ENSG00000272172, ENSG00000272192, ENSG00000272195, ENSG00000272205, ENSG00000272269, ENSG00000272273, ENSG00000272277, ENSG00000272282, ENSG00000272410, ENSG00000272438, ENSG00000272446, ENSG00000272502, ENSG00000272523,
ENSG00000272524, ENSG00000272556, ENSG00000272562, ENSG00000272617, ENSG00000272645, ENSG00000272657, ENSG00000272662, ENSG00000272663, ENSG00000272677, ENSG00000272679, ENSG00000272693, ENSG00000272721, ENSG00000272741, ENSG00000272752, ENSG00000272772, ENSG00000272800, ENSG00000272822, ENSG00000272853, ENSG00000272894, ENSG00000272896, ENSG00000272916, ENSG00000272921, ENSG00000272931, ENSG00000272933, ENSG00000272967,
ENSG00000272980, ENSG00000273004, ENSG00000273015, ENSG00000273025, ENSG00000273084, ENSG00000273137, ENSG00000273154, ENSG00000273155, ENSG00000273179, ENSG00000273184, ENSG00000273217, ENSG00000273249, ENSG00000273269, ENSG00000273270, ENSG00000273272, ENSG00000273299, ENSG00000273341, ENSG00000273345, ENSG00000273537, ENSG00000273571, ENSG00000273596, ENSG00000273654, ENSG00000273674, ENSG00000273677, ENSG00000273724,
ENSG00000273734, ENSG00000273784, ENSG00000273860, ENSG00000273998, ENSG00000274075, ENSG00000274259, ENSG00000274430, ENSG00000274605, ENSG00000274760, ENSG00000274775, ENSG00000274874, ENSG00000274922, ENSG00000275033, ENSG00000275198, ENSG00000275254, ENSG00000275294, ENSG00000275372, ENSG00000275437, ENSG00000275503, ENSG00000275613, ENSG00000275625, ENSG00000275646, ENSG00000275674, ENSG00000275942, ENSG00000276100,
ENSG00000276116, ENSG00000276208, ENSG00000276302, ENSG00000276528, ENSG00000276784, ENSG00000276958, ENSG00000276991, ENSG00000277188, ENSG00000277444, ENSG00000277465, ENSG00000277496, ENSG00000277511, ENSG00000277524, ENSG00000277572, ENSG00000277718, ENSG00000277752, ENSG00000277830, ENSG00000277986, ENSG00000278013, ENSG00000278041, ENSG00000278050, ENSG00000278144, ENSG00000278324, ENSG00000278822, ENSG00000278861,
ENSG00000278863, ENSG00000278922, ENSG00000278952, ENSG00000278982, ENSG00000279005, ENSG00000279032, ENSG00000279063, ENSG00000279084, ENSG00000279140, ENSG00000279155, ENSG00000279164, ENSG00000279176, ENSG00000279198, ENSG00000279250, ENSG00000279255, ENSG00000279257, ENSG00000279283, ENSG00000279306, ENSG00000279329, ENSG00000279356, ENSG00000279363, ENSG00000279368, ENSG00000279369, ENSG00000279407, ENSG00000279422,
ENSG00000279430, ENSG00000279431, ENSG00000279489, ENSG00000279576, ENSG00000279584, ENSG00000279587, ENSG00000279591, ENSG00000279601, ENSG00000279613, ENSG00000279673, ENSG00000279684, ENSG00000279691, ENSG00000279713, ENSG00000279716, ENSG00000279744, ENSG00000279748, ENSG00000279753, ENSG00000279775, ENSG00000279799, ENSG00000279803, ENSG00000279806, ENSG00000279809, ENSG00000279824, ENSG00000279879, ENSG00000279901,
ENSG00000279956, ENSG00000279988, ENSG00000280129, ENSG00000280138, ENSG00000280166, ENSG00000280187, ENSG00000280188, ENSG00000280194, ENSG00000280233, ENSG00000280303, ENSG00000280304, ENSG00000280326, ENSG00000280331, ENSG00000280367, ENSG00000280417, ENSG00000280426, ENSG00000280440, ENSG00000280530, ENSG00000280603, ENSG00000280607, ENSG00000280671, ENSG00000280893, ENSG00000280987, ENSG00000281010, ENSG00000281126,
ENSG00000281311, ENSG00000281501, ENSG00000281938, ENSG00000282381, ENSG00000282527, ENSG00000282682, ENSG00000282728, ENSG00000282827, ENSG00000282840, ENSG00000282907, ENSG00000283138, ENSG00000283143, ENSG00000283156, ENSG00000283189, ENSG00000283208, ENSG00000283220, ENSG00000283233, ENSG00000283234, ENSG00000283299, ENSG00000283332, ENSG00000283339, ENSG00000283352, ENSG00000283515, ENSG00000283519, ENSG00000283563,
ENSG00000283580, ENSG00000283590, ENSG00000283619, ENSG00000283635, ENSG00000283679, ENTPD1-AS1, ENTPD5, ENTPD6, ENTPD7, ENTR1, ENY2, EOGT, EOLA1, EOLA1-DT, EOLA2-DT, EOMES, EP300, EP300-AS1, EP400P1, EPAS1, EPB41, EPB41L2, EPB41L5, EPC1, EPC1-AS1,
EPC2, EPCIP-AS1, EPDR1, EPG5, EPHA6, EPHB1, EPHX1, EPM2A, EPM2A-DT, EPM2AIP1, EPN1, EPN2-AS1, EPN3, EPOR, EPRS1, EPS15, EPS15L1, EPS8, EPS8L1, EPS8L2, EPSTI1, ERAL1, ERBB2, ERBB3, ERBB4,
ERBIN, ERC2, ERCC1, ERCC5, ERCC6, ERCC6L2, ERCC6L2-AS1, EREG, ERF, ERFE, ERGIC1, ERGIC3, ERH, ERI1, ERI2, ERICH1, ERICH6, ERICH6-AS1, ERLEC1, ERLIN1, ERLIN2, ERMARD, ERN1, ERO1A, ERO1B,
ERRFI1, ESCO1, ESF1, ESPL1, ESPN, ESR2, ESRP1, ESRP2, ESRRA, ESYT1, ESYT2, ETF1, ETFA, ETFB, ETFDH, ETFRF1, ETHE1, ETS1, ETS2, ETV1, ETV2, ETV3, ETV4, ETV5, ETV6,
EVA1A-AS, EVA1B, EVA1C, EVI2A, EVI2B, EVI5, EVL, EWSR1, EXD1, EXD2, EXD3, EXOC1, EXOC2, EXOC3, EXOC3L1, EXOC3L4, EXOC6, EXOSC1, EXOSC10, EXOSC3, EXOSC4, EXOSC6, EXOSC8, EXT1, EXT2,
EXTL3, EXTL3-AS1, EYA3, EZH2, EZR, EZR-AS1, F12, F2RL3, F8, FA2H, FAABTP, FAAP100, FAAP20, FAAP24, FABP5P3, FABP5P5, FABP6, FADD, FADS1, FADS2, FADS3, FAF1, FAF2, FAH, FAHD1,
FAHD2A, FAM107B, FAM110A, FAM111A, FAM111A-DT, FAM111B, FAM114A1, FAM117A, FAM117B, FAM120AOS, FAM120B, FAM131A, FAM135A, FAM13B, FAM149B1, FAM161A, FAM161B, FAM167A, FAM168A, FAM168B, FAM174A, FAM174A-DT, FAM174C, FAM177B, FAM178B,
FAM185A, FAM187A, FAM193A, FAM199X, FAM20B, FAM216A, FAM217B, FAM219A, FAM219B, FAM21EP, FAM221B, FAM222A-AS1, FAM222B, FAM227B, FAM228B, FAM234B, FAM241A, FAM241B, FAM3C, FAM47E, FAM50A, FAM76A, FAM76B, FAM78A, FAM78B,
FAM81A, FAM86B2, FAM86DP, FAM86JP, FAM89A, FAM89B, FAM8A1, FAN1, FANCA, FANCD2, FANCE, FANCG, FANCL, FANK1, FAR1, FAR2P1, FARP1, FARP2, FARS2, FARSA, FAS, FASN, FASTK, FASTKD2, FASTKD4,
FASTKD5, FAT1, FAUP4, FAXC, FBF1, FBH1, FBLN1, FBN1, FBN2, FBRS, FBRSL1, FBXL13, FBXL14, FBXL16, FBXL17, FBXL19, FBXL22, FBXL4, FBXL5, FBXL6, FBXL9P, FBXO10, FBXO11, FBXO17, FBXO22,
FBXO24, FBXO27, FBXO3, FBXO31, FBXO34, FBXO34-AS1, FBXO36, FBXO4, FBXO45, FBXO46, FBXO5, FBXO8, FBXW11, FBXW2, FBXW5, FBXW7, FBXW8, FBXW9, FCAMR, FCER2, FCF1, FCGR1A, FCHO1, FCHO2, FCHSD1,
FCHSD2, FCMR, FCRL2, FCRL4, FCRL5, FCRLA, FCSK, FDFT1, FDPS, FDPSP9, FDX2, FDXACB1, FDXR, FECH, FEM1B, FER, FER1L4, FERMT3, FERRY3, FES, FGD2, FGD4, FGD5-AS1, FGD6, FGF11,
FGF18, FGF9, FGFBP2, FGFR1, FGFR1OP2, FGFR2, FGFR3, FGFRL1, FGR, FH, FHIP2A, FHIT, FHL1, FHL1P1, FHL2, FIBP, FILIP1, FILIP1L, FIRRE, FIS1, FIZ1, FJX1, FKBP10, FKBP14, FKBP15,
FKBP2, FKBP4, FKBP5, FKBP7, FKBP8, FKBPL, FKRP, FKTN, FKTN-AS1, FLCN, FLI1, FLII, FLJ13224, FLJ38576, FLNA, FLNB, FLOT1, FLOT2, FLT1, FLT3, FLT4, FLVCR1, FLVCR1-DT, FLVCR2, FLYWCH2,
FMC1, FMNL1, FMNL3, FMO5, FN1, FN3K, FNBP1, FNDC11, FNDC3A, FNDC3B, FNDC4, FNDC5, FNIP1, FNIP2, FNTA, FO704657.1, FOCAD, FOCAD-AS1, FOS, FOSL1, FOSL2, FOXC1, FOXJ2, FOXJ3, FOXK2,
FOXM1, FOXN2, FOXN3, FOXN3-AS1, FOXO1, FOXO3, FOXP1, FOXP4, FOXP4-AS1, FPGS, FRA10AC1, FRAT2, FRG1, FRG1-DT, FRG1CP, FRG1HP, FRMD4A, FRMD4B, FRMD6, FRMD6-AS1, FRMD8, FRRS1, FRS2, FRS3, FRYL,
FSCN1, FSD1L, FSD2, FSIP1, FSIP2, FSTL3, FTCD, FTCDNL1, FTH1, FTL, FTSJ1, FTSJ3, FUBP1, FUBP3, FUCA2, FUNDC2, FUOM, FUS, FUT1, FUT8, FUZ, FXN, FXR2, FXYD2, FXYD6,
FYB1, FYN, FYRD1, FYTTD1, FZD1, FZD2, FZD4, FZD4-DT, FZD5, FZD8, FZD9, G3BP1, G6PC3, G6PD, GAA, GAB1, GAB2, GABARAP, GABARAPL1, GABPA, GABPB1, GABPB2, GABRA6, GABRB2, GABRB3,
GAD1, GADD45A, GADD45B, GADD45G, GADD45GIP1, GAK, GALC, GALE, GALNS, GALNT1, GALNT10, GALNT2, GALNT3, GALNT4, GALNT5, GALNT7, GALNT7-DT, GALNT9, GALNTL6, GALT, GAMT, GANAB, GAP43, GAPDH, GAPDHP49,
GAPVD1, GAREM1, GARS1, GAS2, GAS2L1, GAS2L3, GAS5, GAS7, GATA1, GATA2, GATA3, GATA3-AS1, GATA5, GATAD1, GATAD2A, GATB, GATD1, GATD1-DT, GATM, GBA1, GBA2, GBGT1, GBP4, GBP6, GCA,
GCC2, GCC2-AS1, GCDH, GCFC2, GCGR, GCH1, GCKR, GCLC, GCLM, GCN1, GCNT1, GCNT2P1, GCSAM, GCSAML, GDA, GDE1, GDF15, GDF9, GDI1, GDI2, GDPD3, GDPGP1, GEM, GEMIN4, GEMIN6,
GEMIN7, GEMIN8, GET1, GET4, GFER, GFI1, GFI1B, GFM1, GFM2, GFOD2, GFOD3P, GFPT1, GFPT2, GFUS, GGA1, GGA2, GGA3, GGACT, GGCT, GGCTP1, GGCX, GGH, GGNBP2, GGPS1, GGT1,
GHET1, GHRL, GID8, GIGYF2, GIHCG, GIN1, GINM1, GINS2, GINS3, GIPC2, GIRGL, GIT2, GK, GK5, GKAP1, GLA, GLB1, GLB1L, GLCCI1, GLCE, GLDC, GLG1, GLI1, GLI2, GLI3,
GLI4, GLIPR1, GLIPR1L2, GLIS2, GLMN, GLRA1, GLRX2, GLS, GLT8D1, GLT8D2, GLUD1, GLUD1P3, GLUD2, GLUL, GLYCTK, GLYR1, GM2A, GMDS, GMDS-DT, GMEB2, GMFB, GMFG, GMIP, GMNN, GMPPA,
GMPPB, GMPS, GNA11, GNA13, GNA15, GNA15-DT, GNAI2, GNAI3, GNAL, GNAS, GNB1, GNB1-DT, GNB1L, GNB2, GNE, GNG2, GNG5, GNGT2, GNL1, GNL2, GNL3, GNLY, GNPDA1, GNPDA2, GNPNAT1,
GNPTAB, GNPTG, GNRHR2, GNS, GOLGA1, GOLGA2, GOLGA4-AS1, GOLGA7, GOLGA8A, GOLGA8B, GOLGA8M, GOLIM4, GOLM1, GOLM2, GOLPH3, GOLT1B, GON4L, GON7, GORAB, GORAB-AS1, GORASP1, GOT1, GOT1-DT, GOT2, GP1BA,
GP1BB, GPAA1, GPALPP1, GPAM, GPANK1, GPAT4, GPATCH11, GPATCH2L, GPATCH3, GPATCH8, GPBP1, GPBP1L1, GPCPD1, GPD1L, GPD2, GPER1, GPHN, GPHRB, GPI, GPLD1, GPM6A, GPN1, GPN3, GPNMB, GPR107,
GPR108, GPR132, GPR137, GPR141, GPR146, GPR155, GPR157, GPR160, GPR17, GPR171, GPR176, GPR176-DT, GPR18, GPR180, GPR183, GPR19, GPR199P, GPR35, GPR55, GPRC5A, GPRC5C, GPRIN1, GPRIN2, GPS1, GPS2,
GPSM2, GPSM3, GPT2, GPX1, GPX4, GRAMD1A, GRAMD1B, GRAMD1C, GRAMD2A, GRAMD2B, GRAP2, GRB10, GRB2, GREM2, GRHL1, GRHL3, GRHPR, GRIN2C, GRIN3A, GRIN3B, GRINA, GRK2, GRK3, GRK3-AS1, GRK4,
GRK5, GRK6, GRM1, GRN, GRPEL1, GRPEL2, GRSF1, GRWD1, GSAP, GSDMA, GSDMB, GSDME, GSE1, GSK3A, GSK3B, GSK3B-DT, GSN, GSPT1, GSR, GSTA4, GSTCD, GSTO1, GSTP1, GSTZ1, GTF2A1,
GTF2A1-AS1, GTF2A2, GTF2B, GTF2E2, GTF2F1, GTF2H1, GTF2H3, GTF2H4, GTF2H5, GTF2IP12, GTF2IRD1P1, GTF3C1, GTF3C3, GTF3C5, GTPBP2, GTPBP3, GTPBP4, GTPBP6, GTPBP8, GTSE1, GTSE1-DT, GUCD1, GUK1, GULP1, GUSB,
GUSBP11, GUSBP2, GUSBP5, GVQW3, GXYLT1, GYPA, GYPB, GYPE, GYS1, GZF1, GZMK, H1-10, H1-2, H1-3, H1-4, H1-5, H1-9P, H2AC12, H2AC14, H2AC17, H2AC20, H2AC21, H2AC6, H2AC8, H2AX,
H2AZ1, H2AZ2-DT, H2BC12, H2BC13, H2BC14, H2BC15, H2BC17, H2BC18, H2BC20P, H2BC21, H2BC26, H2BC3, H2BC5, H2BC6, H2BC7, H2BC8, H3-3A, H3-3B, H3C10, H3C11, H3C12, H3C4, H3C5P, H3P25, H3P33,
H3P42, H4C1, H4C13, H4C16, H4C2, H4C3, H4C4, H4C5, H4C6, H4C8, H6PD, HABP4, HACD1, HACD2, HACD3, HACL2, HADHA, HADHB, HAGH, HAGHL, HAP1, HAPSTR1, HARBI1, HARS1, HARS2,
HASPIN, HAUS1, HAUS2, HAUS3, HAUS4, HAVCR2, HAX1, HBB, HBEGF, HBG2, HBM, HBP1, HBZ, HCCS, HCCS-DT, HCFC2, HCG18, HCG20, HCG27, HCP5, HCST, HDAC1, HDAC10, HDAC11, HDAC11-AS1,
HDAC2, HDAC6, HDAC7, HDAC8, HDAC9, HDDC2, HDDC3, HDGF, HDHD2, HDHD5-AS1, HDIP1, HDLBP, HEATR5A, HEATR5A-DT, HEATR5B, HEBP2, HECA, HECTD1, HECTD3, HECTD4, HECW2, HEG1, HELLS, HELQ, HELZ,
HELZ2, HEMK1, HEPH, HERC1, HERC3, HERC4, HERC5, HERC6, HERPUD1, HERPUD2, HERPUD2-AS1, HES2, HES4, HES5, HES6, HESX1, HEXA, HEXA-AS1, HEXB, HEXD, HEXIM1, HEXIM2, HEY1, HEY2, HEY2-AS1,
HFM1, HGFAC, HGSNAT, HHAT, HIBADH, HIBCH, HIC1, HIF1A, HIF1A-AS3, HIKESHI, HILPDA, HILPDA-AS1, HINT2, HINT3, HIP1, HIP1R, HIPK1, HIPK1-AS1, HIPK3, HIRA, HIRIP3, HIST1H3B, HIVEP1, HIVEP2, HIVEP3,
HJURP, HK1, HLA-DMA, HLA-DMB, HLA-DPA1, HLA-DQA1, HLA-DQB1, HLA-DRA, HLA-F, HLCS, HLCS-AS1, HLF, HLX, HM13, HMBOX1, HMBS, HMCES, HMG20A, HMG20B, HMGA1, HMGB1, HMGB3P22, HMGB3P27, HMGCL, HMGCR,
HMGN2, HMGN3-AS1, HMGN4, HMGXB3, HMOX1, HMOX2, HMSD, HMX3, HNF1B, HNF4G, HNRNPA1, HNRNPA1P49, HNRNPA2B1, HNRNPAB, HNRNPD, HNRNPF, HNRNPH1, HNRNPH2, HNRNPH3, HNRNPK, HNRNPL, HNRNPLL, HNRNPR, HNRNPU, HNRNPUL1,
HOMER1, HOMER2, HOMEZ, HOOK2, HOOK3, HOPX, HOTAIRM1, HOXA1, HOXA10, HOXA10-AS, HOXA13, HOXA4, HOXA9, HOXB-AS3, HOXB3, HOXB5, HOXB8, HOXB9, HOXC-AS1, HOXC5, HOXC9, HPCAL1, HPF1, HPN, HPS3,
HPS4, HPS5, HPS6, HRAS, HRCT1, HS1BP3, HSBP1, HSCB, HSD11B1-AS1, HSD11B1L, HSD11B2, HSD17B1-AS1, HSD17B10, HSD17B12, HSD17B14, HSD17B3, HSD17B4, HSD17B6, HSD17B8, HSD3B7, HSD52, HSDL1, HSDL2, HSF1, HSF2BP,
HSF4, HSH2D, HSP90AA1, HSP90AB1, HSP90B1, HSPA12A, HSPA13, HSPA1A, HSPA1B, HSPA1L, HSPA2, HSPA2-AS1, HSPA4, HSPA4L, HSPA6, HSPA9, HSPB1, HSPBAP1, HSPD1, HSPE1, HSPE1-MOB4, HSPE1P28, HSPH1, HTD2, HTR3A,
HTR5A, HTRA2, HTT, HTT-AS, HUS1, HUWE1, HVCN1, HYAL2, HYAL3, HYI, HYMAI, HYOU1, HYPK, IAH1, IARS1, IBA57, IBA57-DT, IBTK, ICA1L, ICAM1, ICAM2, ICAM3, ICAM4, ICAM4-AS1, ICAM5,
ICE1, ICE2, ICMT, ICMT-DT, ID1, ID2, ID2-AS1, ID3, IDE, IDH1, IDH1-AS1, IDH2, IDH3B, IDH3G, IDI1, IDO1, IER2, IER3, IER3IP1, IER5, IER5L, IFFO1, IFI16, IFI30, IFI35,
IFI44L, IFIH1, IFIT3, IFITM1, IFNAR1, IFNAR2, IFNG-AS1, IFNGR1, IFRD1, IFRD2, IFT122, IFT140, IFT20, IFT38, IFT56, IFT70A, IFT74, IFT74-AS1, IFT80, IGBP1, IGDCC4, IGF1, IGF1R, IGF2BP2, IGF2BP3

Factor: BCL11A (BCL11 transcription factor A)
